SPATA8-AS1
Homo sapiens, Enrichr library lncHUB lncRNA Co-Expression

Set type: genes whose expression correlates most with the named gene across public RNA-seq samples
Resource: https://amp.pharm.mssm.edu/lnchub/

Genes (100):
ABTB1, ACCS, ADGRG5, ARMH1, ATG16L2, B4GALT6, BAHCC1, BTLA, C11orf21, C1QTNF4, CBFA2T3, CCDC188, CD33, CD38, CD96, CDK6, CEACAM4, CLC, CLEC11A, CLEC12A, CLEC12B, CNTRL, CSF3R, DENND3, EPX,
FAM78A, FKBP6, FUT7, GAB3, GAPT, GLIPR1, GOLGA8K, GOLGA8N, GOLGA8O, GOLGA8Q, GOLGA8R, GOLGA8T, GRK2, HBQ1, HERC2, HSF5, HSH2D, INPP5D, KIT, LAT2, LINGO3, LPAR4, MAFA, MKRN3, MN1,
MPO, MYO15B, MYO1G, NRROS, NUP210, OGT, OR13C5, OR13D1, OR2AK2, OR2L3, OR6N1, OR6N2, P2RX1, P2RY8, PARVG, PHF7, PIK3R6, POLE, PPM1F, PRAM1, PRG2, PRSS57, PTGDS, PTGER4, PTX4,
RAB37, RASGRP2, RASGRP4, RGL4, S100PBP, S100Z, SCML2, SFMBT2, SLC17A9, SLC22A16, SPDYE17, SPDYE8, SPDYE9, SPN, SPNS3, TEX52, TMC8, TNNI3, TSPAN16, TSPAN32, TSPOAP1, UMODL1, VPREB1, VSTM1, ZNF727
